Organism: Mus musculus
Source: Gene Ontology annotations
Aspect: biological process
Evidence codes: IBA biological aspect of ancestor; IEA electronic annotation; ISO sequence orthology; ISS sequence or structural similarity

Genes annotated directly (7):
- Adrm1: involved in, ISO
- Adrm1b (adhesion regulating molecule 1B): involved in, ISO
- Elp2 (elongator acetyltransferase complex subunit 2): involved in, ISS
- Otud6b (OTU domain containing 6B): involved in, ISS; IEA; ISO
- Pomp: involved in, IEA; IBA; ISO
- Psmd11: involved in, ISS; IEA; ISO
- Psmg2: involved in, IBA

Genes annotated directly: involved in, IEA (6):
- Ecpas
- Psmd5
- Psmg1
- Psmg3
- Psmg4
- Sem1

Further genes annotated to more specific terms (2):
- Psmd10
- Psmd9

GO term: proteasome assembly
The aggregation, arrangement and bonding together of a mature, active proteasome complex.
Identifier: GO:0043248
Synonyms: proteasome complex assembly; proteasome maturation
Parent terms: is a protein-containing complex assembly
Child terms with annotated genes: proteasome regulatory particle assembly (3); proteasome core complex assembly (2)
